Organism: Caenorhabditis elegans
Source: Alliance of Genome Resources disease annotations
Evidence codes: IEA electronic annotation

Associated genes (1):
- adt-1 (A disintegrin and metalloproteinase with thrombospondin motifs adt-1;Peptidase M12B domain-containing protein): implicated via orthology, IEA based on ADAMTS3 (Hsa)

Disease: Hennekam syndrome
A lymphatic system disease characterized by he presence of intestinal lymphangiectasia, mental retardation, and characteristic facial anomalies. It is inherited in an autosomal recessive pattern. Most individuals with Hennekam syndrome have characteristic facial abnormalities, such as a flat face with accompanying puffy eyelids and hypertelorism; the nasal bridge is typically flat and the ears are typically small. Congenital extremity and genital lymphedema is present in most patients.
Identifier: DOID:0060366
Synonyms: generalized lymphatic dysplasia; Hennekam Lymphangiectasia Lymphedema Syndrome; Lymphangiectasies and lymphedema Hennekam type; lymphedema-lymphangiectasia-intellectual disability syndrome; lymphedem-lymphangiectasia-intellectual disability syndrome
Parent terms: is a syndrome; is a lymphedema; is a lymphatic system disease; is a Intestinal Lymphangiectasis; is a Craniofacial Abnormalities
